# PAX2

Organism: Homo sapiens
Source: Harmonizome dataset Pathway Commons Protein-Protein Interactions
Set type: interacting protein
Association: protein-protein associations from low-throughput or high-throughput protein-protein interaction data
Measurement: association by data aggregation

paired box 2. PAX2 encodes paired box gene 2, one of many human homologues of the Drosophila melanogaster gene prd. The central feature of this transcription factor gene family is the conserved DNA-binding paired box domain. PAX2 is believed to be a target of transcriptional supression by the tumor suppressor gene WT1. Mutations within PAX2 have been shown to result in optic nerve colobomas and renal hypoplasia. Alternative splicing of this gene results in multiple transcript variants. [provided by RefSeq, Dec 2014] (NCBI Entrez Gene Database, 5076)

Genes (12):
MAPK8IP1, BBS2, WT1, BRCA1, ID2, MAPK8, RB1, PAXIP1, SFRP2, BBS4, BBS1, BBS7

Link: http://www.ncbi.nlm.nih.gov/gene/5076
